Gene list: Norovirus Hu/GII.14/8610/Saga/2008/JPN full_polyprotein 1..1697
Species: Homo sapiens
Database: Enrichr library Virus-Host PPI P-HIPSTer 2020
Set type: human proteins that interact, or are predicted to interact, with a virus or viral protein
Resource: http://phipster.org/

Genes (50):
VCAM1 VARS1 VCP CALR EVL TERF1 ARRB2 SFN HSP90AA1 CD8A STAT3 BAG3 TERF2 GRB2 TP53 HSP90AB1 ATM NPM1 PLEC BRCA1 CSNK2A1 EZR LILRB1 TRIM28 CBX5
CDK2 TARS1 ABL1 SRPK2 ESR1 ELAVL1 YWHAQ SUMO2 CTNNB1 MSN FASLG SRC YWHAE STAT1 YWHAG YWHAH TRAF2 VHL FN1 TRIB3 DIAPH1 TAP2 YWHAB EP300 YWHAZ
